# SGPL1

Organism: Homo sapiens
Source: miEAA, NPInter mature

microRNAs (49):
- hsa-miR-106a-3p
- hsa-miR-1226-3p
- hsa-miR-1253
- hsa-miR-1276
- hsa-miR-1283
- hsa-miR-1303
- hsa-miR-137-3p
- hsa-miR-15b-3p
- hsa-miR-17-3p
- hsa-miR-199a-3p
- hsa-miR-199b-3p
- hsa-miR-200c-3p
- hsa-miR-203a-3p
- hsa-miR-224-3p
- hsa-miR-23a-3p
- hsa-miR-23b-3p
- hsa-miR-27a-3p
- hsa-miR-27b-3p
- hsa-miR-302f
- hsa-miR-3125
- hsa-miR-3129-5p
- hsa-miR-3143
- hsa-miR-3147
- hsa-miR-3202
- hsa-miR-33a-3p
- hsa-miR-34b-3p
- hsa-miR-373-3p
- hsa-miR-376c-3p
- hsa-miR-384
- hsa-miR-424-3p
- hsa-miR-4274
- hsa-miR-4311
- hsa-miR-510-5p
- hsa-miR-522-3p
- hsa-miR-548c-3p
- hsa-miR-548f-3p
- hsa-miR-548k
- hsa-miR-548p
- hsa-miR-548t-5p
- hsa-miR-548v
- hsa-miR-550a-3p
- hsa-miR-561-3p
- hsa-miR-590-3p
- hsa-miR-616-3p
- hsa-miR-617
- hsa-miR-624-3p
- hsa-miR-873-5p
- hsa-miR-875-3p
- hsa-miR-888-3p
